GO term: respiratory chain complex II (succinate dehydrogenase)
Species: Mus musculus
Database: Gene Ontology annotations
Description: A part of the respiratory chain, containing the four polypeptide subunits of succinate dehydrogenase, flavin-adenine dinucleotide and iron-sulfur. Catalyzes the oxidation of succinate by ubiquinone. Connects the TCA cycle with the respiratory chain.
Identifier: GO:0045273
Parent terms: is a membrane protein complex; is a respiratory chain complex; is a oxidoreductase complex
Aspect: cellular component
Evidence codes: IBA biological aspect of ancestor; IDA direct assay; IEA electronic annotation; ISO sequence orthology; ISS sequence or structural similarity; NAS non-traceable author statement

Genes annotated directly (4):
- Sdha (succinate dehydrogenase complex, subunit A, flavoprotein (Fp)): part of, IDA PMID:16120479; NAS PMID:30030361; ISS; IBA; 2 more
- Sdhd (succinate dehydrogenase complex, subunit D, integral membrane protein): part of, IDA PMID:16120479; NAS PMID:30030361; ISS; IBA; 2 more
- Sdhc (succinate dehydrogenase complex, subunit C, integral membrane protein): part of, IDA PMID:16120479; NAS PMID:30030361; ISS; IBA; 2 more
- Sdhb (succinate dehydrogenase complex, subunit B, iron sulfur (Ip)): part of, IDA PMID:16120479; IDA PMID:19837698; IDA PMID:24154540; NAS PMID:30030361; 3 more
